# potassium ion import across plasma membrane

Organism: Arabidopsis thaliana
Source: Gene Ontology annotations
Aspect: biological process
Evidence codes: IBA biological aspect of ancestor; IDA direct assay; IMP mutant phenotype

The directed movement of potassium ions from outside of a cell, across the plasma membrane and into the cytosol.

Genes annotated directly (6):
- CIPK23 (CBL-interacting protein kinase 23): acts upstream of or within, IMP PMID:16814720
- KCO1 (Outward rectifying potassium channel protein): acts upstream of or within, IDA PMID:31201323
- KT1: acts upstream of or within, IDA PMID:23331977 | involved in, IBA
- HAK5 (high affinity K+ transporter 5): acts upstream of or within, IDA PMID:27895227 | involved in, IBA
- NHX2 (sodium hydrogen exchanger 2): acts upstream of or within, IDA PMID:22438021
- KCO6 (Ca2+ activated outward rectifying K+ channel 6): acts upstream of or within, IDA PMID:31201323

Genes annotated directly: involved in, IBA (11):
- AT1G60160 (Potassium transporter family protein)
- AT5G14880 (Potassium transporter family protein)
- KT2 (potassium transporter 2)
- KUP10 (K+ uptake permease 10)
- KUP11 (K+ uptake permease 11)
- KUP3 (K+ uptake transporter 3)
- KUP5 (K+ uptake permease 5)
- KUP6 (K+ uptake permease 6)
- KUP7 (K+ uptake permease 7)
- KUP9 (K+ uptake permease 9)
- TRH1 (Potassium transporter family protein)

Identifier: GO:1990573
Parent terms: is a potassium ion transmembrane transport; is a inorganic cation import across plasma membrane
